Organism: Homo sapiens
Source: Enrichr library CM4AI U2OS Protein Localization Assemblies
Set type: subunits of a protein complex or assembly
Resource: https://cm4ai.org/

Genes (9):
- FBXW2 (F-box and WD repeat domain containing 2)
- FBXO46 (F-box protein 46)
- FBXL19 (F-box and leucine rich repeat protein 19)
- KDM2A (lysine demethylase 2A)
- CUL1 (cullin 1)
- LZTR1 (leucine zipper like post translational regulator 1)
- FBXL17 (F-box and leucine rich repeat protein 17)
- FBXO11 (F-box protein 11)
- SKP1 (S-phase kinase associated protein 1)

Gene list: SCF UBIQUITIN LIGASE COMPLEX
